Organism: Homo sapiens
Source: DisGeNET, curated associations
Class: Finding

Associated genes (5):
- ABAT (4-aminobutyrate aminotransferase): score 0.30; CTD; 1 papers
- CHRNB2 (cholinergic receptor nicotinic beta 2 subunit): score 0.30; CTD; 1 papers
- PMP22 (peripheral myelin protein 22): score 0.30; CTD; 1 papers
- ATXN7 (ataxin 7): score 0.30; CTD; 1 papers
- TTPA (alpha tocopherol transfer protein): score 0.30; CTD; 1 papers

Disease: Reflex, Moro, Asymmetric
UMLS: C0751479
